Organism: Homo sapiens
Source: miEAA, GO Annotations indirect mature

microRNAs (39):
- hsa-miR-3690
- hsa-miR-6165
- hsa-miR-4480
- hsa-miR-892b
- hsa-miR-1976
- hsa-miR-5704
- hsa-miR-371a-5p
- hsa-miR-4279
- hsa-miR-502-5p
- hsa-miR-193a-3p
- hsa-miR-19b-3p
- hsa-miR-1295b-3p
- hsa-miR-96-3p
- hsa-miR-4717-5p
- hsa-miR-3909
- hsa-miR-193b-3p
- hsa-miR-4530
- hsa-miR-3120-3p
- hsa-miR-6886-3p
- hsa-miR-922
- hsa-miR-4695-5p
- hsa-miR-6081
- hsa-miR-15a-3p
- hsa-miR-34a-5p
- hsa-miR-6851-3p
- hsa-miR-6884-3p
- hsa-miR-6072
- hsa-miR-5088-3p
- hsa-miR-30c-2-3p
- hsa-miR-6852-3p
- hsa-let-7e-5p
- hsa-miR-19a-3p
- hsa-miR-338-3p
- hsa-miR-6891-3p
- hsa-miR-4519
- hsa-miR-5008-5p
- hsa-miR-4254
- hsa-miR-4722-5p
- hsa-miR-299-3p

microRNA set: tumor necrosis factor receptor superfamily complex (GO:0002947)
